GO term: protein phosphatase activator activity
Species: Caenorhabditis elegans
Database: Gene Ontology annotations
Description: Binds to and increases the activity of a protein phosphatase.
Identifier: GO:0072542
Parent terms: is a phosphatase activator activity; is a protein phosphatase regulator activity
Child terms with annotated genes: protein tyrosine phosphatase activator activity (1)
Aspect: molecular function
Evidence codes: IBA biological aspect of ancestor; IDA direct assay; IMP mutant phenotype

Genes annotated directly (6):
- ZK688.9 (TIP41-like protein): enables, IBA
- smk-1 (Serine/threonine-protein phosphatase 4 regulatory subunit 3-like central domain-containing protein): enables, IBA
- pptr-1 (Serine/threonine-protein phosphatase 2A regulatory subunit pptr-1): enables, IDA PMID:19249087; IBA
- pptr-2 (Serine/threonine protein phosphatase 2A regulatory subunit): enables, IBA
- hsp-90 (Heat shock protein 90): enables, IDA (has input pph-5) PMID:26593036
- ppfr-1 (Serine/threonine-protein phosphatase 4 regulatory subunit 1): enables, IMP PMID:23918937

Further genes annotated to more specific terms (1):
Y71H2AM.20
